Organism: Rattus norvegicus
Source: miRDB v6.0
Method: targets predicted by MirTarget, scored from 50 to 100; a score above 80 is most likely real

Predicted targets, score 80 to 90 (1):
- Duox1 (dual oxidase 1)

Predicted targets, score 90 to 100 (1):
- Coxfa4 (cytochrome c oxidase associated subunit FA4)

microRNA: rno-miR-147
